VSIG10L (Homo sapiens): relations recorded in curated interaction databases

VSIG10L interacts with CDH1 (BioGRID) [PMID 25468996].